HEC-1
Homo sapiens, Harmonizome dataset Sanger Dependency Map Cancer Cell Line Proteomics

Link: https://cellmodelpassports.sanger.ac.uk/passports/SIDM00596
Set type: cell line
Association: gene-cell line associations by differential expression of genes across cell lines
Measurement: protein expression by mass spectrometry

Higher abundance (98):
ADGRG1 AFG3L2 AHCTF1 AURKB BMS1 C20orf204 CCDC86 CDC20 CDC40 CDCA2 CERS2 CHLSN COG2 DAP3 DDX18 DDX52 DDX54 DDX56 DHX30 DIMT1 DNTTIP2 EARS2 EFTUD2 EIF4A3 ELAC2
EXOSC1 EXOSC10 EXOSC2 EXOSC4 EXOSC5 EXOSC6 EXOSC9 GNL2 GTPBP4 HEATR1 IMP3 IMP4 KDM2A KIF20A MAK16 MASTL MKI67 MPPE1 MRTO4 MYBBP1A NDUFAF3 NFU1 NIFK NIP7 NOL11
NOL7 NOM1 NPM1 NUP188 NUP93 ORC1 PES1 PHYKPL PKMYT1 POLR1C POLR1E POLR2L PPHLN1 PWP1 RABGEF1 RACGAP1 RBM22 RBM6 RRP1 RRP9 RSL1D1 RSL24D1 SCO1 SF3B3 SLC38A2
SLC4A2 SNRPE SRXN1 TBC1D4 TBL3 TCOF1 TFCP2 THOC6 TIMM17A TMEM126B TOMM22 TOP2A TPPP3 TPX2 TRUB1 UTP15 UTP18 UTP20 WDR12 WDR36 WDR43 YES1 ZC3HC1

Lower abundance (98):
- AFAP1 (actin filament associated protein 1)
- AFG2A (AAA ATPase AFG2A)
- ANTXR1 (ANTXR cell adhesion molecule 1)
- ARL6IP4 (ARF like GTPase 6 interacting protein 4)
- ASF1B (anti-silencing function 1B histone chaperone)
- ATP13A1 (ATPase 13A1)
- BCL7C (BAF chromatin remodeling complex subunit BCL7C)
- BCOR (BCL6 corepressor)
- BIRC6 (baculoviral IAP repeat containing 6)
- BTD (biotinidase)
- CACNA1F (calcium voltage-gated channel subunit alpha1 F)
- CALR (calreticulin)
- CAMSAP3 (calmodulin regulated spectrin associated protein family member 3)
- CBR1 (carbonyl reductase 1)
- CD46 (CD46 molecule)
- CDC26 (cell division cycle 26)
- CDKN2AIP (CDKN2A interacting protein)
- CHD1L (chromodomain helicase DNA binding protein 1 like)
- CIITA (class II major histocompatibility complex transactivator)
- CMTM4 (CKLF like MARVEL transmembrane domain containing 4)
- COX16 (cytochrome c oxidase assembly factor COX16)
- CTNNA2 (catenin alpha 2)
- DIS3L2 (DIS3 like 3'-5' exoribonuclease 2)
- DPF2 (double PHD fingers 2)
- DPP3 (dipeptidyl peptidase 3)
- DPP4 (dipeptidyl peptidase 4)
- DPYSL2 (dihydropyrimidinase like 2)
- EIF4EBP1 (eukaryotic translation initiation factor 4E binding protein 1)
- ELMOD2 (ELMO domain containing 2)
- ERAP1 (endoplasmic reticulum aminopeptidase 1)
- FAM169A (family with sequence similarity 169 member A)
- GALNT3 (polypeptide N-acetylgalactosaminyltransferase 3)
- GEMIN7 (gem nuclear organelle associated protein 7)
- GGH (gamma-glutamyl hydrolase)
- GORASP2 (golgi reassembly stacking protein 2)
- GPATCH3 (G-patch domain containing 3)
- HNF4A (hepatocyte nuclear factor 4 alpha)
- IRAK1 (interleukin 1 receptor associated kinase 1)
- JMJD7 (jumonji domain containing 7)
- JUND (JunD proto-oncogene, AP-1 transcription factor subunit)
- KCTD1 (potassium channel tetramerization domain containing 1)
- KRT74 (keratin 74)
- LAD1 (ladinin 1)
- LAMTOR2 (late endosomal/lysosomal adaptor, MAPK and MTOR activator 2)
- LARP7 (La ribonucleoprotein 7, transcriptional regulator)
- LNPEP (leucyl and cystinyl aminopeptidase)
- LRP8 (LDL receptor related protein 8)
- MAP3K7 (mitogen-activated protein kinase kinase kinase 7)
- MBIP (MAP3K12 binding inhibitory protein 1)
- MDP1 (magnesium dependent phosphatase 1)
- MED26 (mediator complex subunit 26)
- METTL3 (methyltransferase 3, N6-adenosine-methyltransferase complex catalytic subunit)
- MLLT1 (MLLT1 super elongation complex subunit)
- MPP2 (MAGUK p55 scaffold protein 2)
- MSH2 (mutS homolog 2)
- MVP (major vault protein)
- NAA30 (N-alpha-acetyltransferase 30, NatC catalytic subunit)
- NCKAP1 (NCK associated protein 1)
- NUBPL (NUBP iron-sulfur cluster assembly factor, mitochondrial)
- NUDCD3 (NudC domain containing 3)
- PARP14 (poly(ADP-ribose) polymerase family member 14)
- PCSK6 (proprotein convertase subtilisin/kexin type 6)
- PDE10A (phosphodiesterase 10A)
- PECR (peroxisomal trans-2-enoyl-CoA reductase)
- PEX13 (peroxisomal biogenesis factor 13)
- PEX19 (peroxisomal biogenesis factor 19)
- PFKL (phosphofructokinase, liver type)
- PGK2 (phosphoglycerate kinase 2)
- PIK3C3 (phosphatidylinositol 3-kinase catalytic subunit type 3)
- PNO1 (partner of NOB1 homolog)
- PPL (periplakin)
- PPP3R1 (protein phosphatase 3 regulatory subunit B, alpha)
- RAB11B (RAB11B, member RAS oncogene family)
- RAB31 (RAB31, member RAS oncogene family)
- RAD23A (RAD23 nucleotide excision repair protein A)
- RNF113A (ring finger protein 113A)
- SFXN2 (sideroflexin 2)
- SLC7A6OS (solute carrier family 7 member 6 opposite strand)
- SND1 (staphylococcal nuclease and tudor domain containing 1)
- SNTB1 (syntrophin beta 1)
- SOD1 (superoxide dismutase 1)
- SORT1 (sortilin 1)
- SP100 (SP100 nuclear body protein)
- SPPL2A (signal peptide peptidase like 2A)
- SS18 (SS18 subunit of BAF chromatin remodeling complex)
- STAM (signal transducing adaptor molecule)
- STIM2 (stromal interaction molecule 2)
- TARBP1 (tRNA guanosine 2 -O-methyltransferase TARBP1)
- TEX14 (testis expressed 14, intercellular bridge forming factor)
- TM7SF2 (transmembrane 7 superfamily member 2)
- TMED7 (transmembrane p24 trafficking protein 7)
- TPCN1 (two pore segment channel 1)
- TREX1 (three prime repair exonuclease 1)
- UBFD1 (ubiquitin family domain containing 1)
- UHRF2 (ubiquitin like with PHD and ring finger domains 2)
- USE1 (unconventional SNARE in the ER 1)
- ZCCHC3 (zinc finger CCHC-type containing 3)
- ZNF787 (zinc finger protein 787)
